Organism: Rattus norvegicus
Source: Gene Ontology annotations
Aspect: biological process
Evidence codes: IEA electronic annotation; ISO sequence orthology

Genes annotated directly (4):
- Fbl (fibrillarin rRNA 2'-O-methyltransferase): involved in, ISO
- Nop58 (NOP58 ribonucleoprotein): involved in, IEA; ISO
- Pih1d1 (PIH1 domain containing 1): involved in, IEA; ISO
- Znhit6 (zinc finger, HIT-type containing 6): involved in, IEA; ISO

Shown not to apply (1):
- Prpf31 (pre-mRNA processing factor 31): involved in, ISO

GO term: snoRNA localization
Any process in which small nucleolar RNA is transported to, or maintained in, a specific location.
Identifier: GO:0048254
Synonyms: establishment and maintenance of snoRNA localization; small nucleolar RNA localization; snoRNA localisation
Parent terms: is a RNA localization
